# limb-girdle muscular dystrophy

Organism: Mus musculus
Source: Alliance of Genome Resources disease annotations
Evidence codes: IEA electronic annotation; TAS traceable author statement

A muscular dystrophy that is characterized by weakening of the muscles of the hip and shoulders which comprise the limb girdle muscles.

Associated genes (10):
- Myof (myoferlin): implicated via orthology, IEA based on fer-1 (Cel), myof (Dre)
- Trip4 (thyroid hormone receptor interactor 4): implicated via orthology, IEA based on TRIP4 (Hsa)
- Fer1l6 (fer-1 like family member 6): implicated via orthology, IEA based on fer-1 (Cel)
- Otof (otoferlin): implicated via orthology, IEA based on fer-1 (Cel)
- Fkrp (fukutin related protein): implicated via orthology, IEA based on FKRP (Hsa)
- Fer1l5 (fer-1 like family member 5): implicated via orthology, IEA based on fer-1 (Cel)
- Fer1l4 (fer-1 like family member 4): implicated via orthology, IEA based on fer-1 (Cel)
- Gsr (glutathione reductase): implicated via orthology, IEA based on GLR1 (Sce)
- Dysf (dysferlin): implicated via orthology, IEA based on fer-1 (Cel)
- Sgcg (sarcoglycan, gamma (dystrophin-associated glycoprotein)): implicated, TAS (Tg(Ckm-Sgcg)4Mcn) PMID:11287429

Further genes annotated to more specific terms (62):
Ano5 Anxa11 Capn3 Cav3 Crppa Dag1 Des Dnajb1 Dnajb13 Dnajb2 Dnajb3 Dnajb4 Dnajb5 Dnajb6 Dnajb7 Dnajb8 Egf Fktn Gmppb Hmgcr Hnrnpa1 Hnrnpa2b1 Hnrnpa3 Hnrnpab Hnrnpdl
Inpp5k Jag2 Lama2 Ldb3 Lims2 Lmna Lmnb1 Lmnb2 Msi1 Msi2 Mtap Myot Plec Poglut1 Pomgnt1 Pomgnt2 Pomk Pomt1 Pomt2 Popdc1 Popdc3 Psmc5 Sgca Sgcb Sgcd
Snupn Tcap Tnf Tnpo3 Tor1aip1 Trappc11 Trim2 Trim3 Trim32 Ttn Vcp Vdr

Identifier: DOID:11724
Synonyms: Erb's muscular dystrophy; Leyden-Mbius muscular dystrophy; limb-girdle muscular dystrophies; Limb-Girdle Syndrome; myopathic limb-girdle syndrome
Parent terms: is a muscular dystrophy
Child terms with annotated genes: inclusion body myopathy with Paget disease of bone and frontotemporal dementia (11); congenital muscular dystrophy with cataracts and intellectual disability (1); diaphyseal medullary stenosis with malignant fibrous histiocytoma (1); epidermolysis bullosa simplex with muscular dystrophy (1); autosomal dominant limb-girdle muscular dystrophy (20); autosomal recessive limb-girdle muscular dystrophy (36)
